microRNA set: UUGGCAA
Species: Gallus gallus
Database: miEAA, miRBase Seed family mature

microRNAs (1):
- gga-miR-182-5p
